Relations of Homo sapiens PTPN1 in MSigDB transcription factor motif sets, through Pathway Commons

PTPN1 has its expression controlled by ELK1; GABPA; GABPB2; LEF1; MEF2A; MEIS1; POU2F1; REPIN1; SP1; ZIC1; ZIC2.